POT1
Homo sapiens, Harmonizome dataset NURSA Protein-Protein Interactions

protection of telomeres 1. This gene is a member of the telombin family and encodes a nuclear protein involved in telomere maintenance. Specifically, this protein functions as a member of a multi-protein complex that binds to the TTAGGG repeats of telomeres, regulating telomere length and protecting chromosome ends from illegitimate recombination, catastrophic chromosome instability, and abnormal chromosome segregation. Increased transcriptional expression of this gene is associated with stomach carcinogenesis and its progression. Alternatively spliced transcript variants have been described. [provided by RefSeq, Jul 2008] (NCBI Entrez Gene Database, 25913)

Link: http://www.ncbi.nlm.nih.gov/gene/25913
Set type: interacting protein
Association: protein-protein associations by co-occurrence of proteins in complexes recovered using IP-MS
Measurement: protein complex by immuno-precipitation followed by mass spectrometry

Genes (3):
- ACD (ACD shelterin complex subunit and telomerase recruitment factor)
- TERF2 (telomeric repeat binding factor 2)
- TERF2IP (TERF2 interacting protein)
